# PMC7454314-supplementary File S2 (Degs) bbaa173.xlsx-Up Regulated-SARS-CoV

Organism: Homo sapiens
Source: Enrichr library Rummagene signatures
Set type: gene sets mined from supplementary tables of open-access papers
Resource: https://rummagene.com/

Labelled up (472):
SMG1, LINGO1, WNT8B, CFAP410, PDE3A, MLLT6, SSC4D, RNF122, WSB1, LHB, TIGD5, ETV4, LAD1, VWA3A, ACTN2, MEAK7, KLF5, MAPK12, IL1RN, TNPO2, APOBEC3B, EPOP, ATF3, PCGF2, TCF15,
CNTROB, APOBEC3D, TMEM151A, RAB3D, PIK3CD, RASL10B, RHEB, BTAF1, PPAN-P2RY11, FAM13A, IRF1, GRIK2, KCNA6, MOSMO, LRCH4, MYL10, SRCAP, ADAMTS1, SEMA7A, SNX15, CASTOR2, SPEN, NR1D1, FOXD4L1, XPO1,
USP30, MAP6D1, CHD2, IFNL2, SHARPIN, CXCR3, DDX54, MYL6, TTC38, MSL2, PLEKHA4, ATE1, FMO5, IFNL3, PNO1, CABP4, HAGHL, TEF, RPL18, GUCA2A, SETD1B, KLF6, PSD, AKAP5, NEDD9,
CARD14, CHAC1, NEURL3, PDGFB, GDF15, CNPY4, SAA2, TMED3, UBQLN4, KLF4, CEP85L, AREG, PBX2, CCNI, GAS1, CEBPB, ISG15, ARHGAP33, YIF1B, RARG, CCN1, IER5, POLR2J3, PER2, EIF4A2,
ESRRA, KLHDC4, UNC5B, FILIP1L, RSRC2, HAUS2, PPAN, CCDC152, SPN, CGB1, TMPRSS13, SLC6A20, PPP1R3B, CLSTN3, BMP2, TNFRSF10D, THRA, ARVCF, L3MBTL1, KLF10, TNFRSF10B, OTUB1, HOXB9, NXPH4, SRSF1,
SH2B3, IER2, YOD1, FOXD4L6, ERRFI1, LUC7L3, POM121L12, BTBD6, FAM181B, JPH3, ARHGEF17, DIO2, NECTIN1, BOLA2B, CIART, EPHB4, REL, CCL20, PFKFB3, APOBEC3H, FZD2, MXD1, TAF1D, DUSP6, PDLIM7,
PPIA, CDX2, SNPH, TBXA2R, LIF, CCL2, BTG2, ARHGAP23, MAPRE3, FLRT3, FOXD4L3, PTP4A3, P2RX2, CPEB3, HNRNPA2B1, GADD45B, FOSB, FBXW7, BBC3, ZNF513, MCL1, LILRB2, VDR, EVX1, IFIT2,
NFATC3, JUN, CGB3, CGB7, DLG4, ST3GAL3, CYP11B2, LGI4, IER3, FAM131C, AMOTL2, IL17C, LILRA6, PPM1D, PLA2G4F, SHROOM4, MAPK8IP3, UGGT2, BOLA2, FOXD4L5, MARK4, ZFPM1, BAMBI, DNAH1, HSPA1A,
HTR7, PARP10, FOXO4, TTLL9, APOBEC3G, MFNG, INHBA, NUAK2, LILRA4, TM6SF2, NDUFS8, TENT5B, CEBPD, SFSWAP, KLF16, IFNL1, UPB1, ANKRD10, MORN1, KCTD5, C1QTNF3, LRATD1, ELMOD2, ARL4D, UBE2J2,
CSRNP1, MLLT10, TRMT9B, GLP1R, GADD45A, SEC24A, MYOG, EGR1, FOXO3, ESRP2, PLAC9, ENGASE, MAFG, LILRB5, HIVEP1, ZBTB43, FOLR2, PHLDA1, TNFSF15, PLD2, NLRP12, FOS, PI16, POLR2J2, EPN1,
RCOR2, CCL22, POLR2J, SMOX, CLK4, DDIT3, FOXO1, CASTOR3P, DERL3, SETD5, HSD17B14, DHRS2, ZBTB20, PML, RPL38, RPP25, BHLHE40, TET3, SPRY2, CLDN6, MRTFB, MAP3K14, FMN2, PIM3, IFIH1,
TNFRSF10C, ELF3, TECTA, TRIM50, ZNFX1, PTCH1, BRAF, CD74, LARP1, JUNB, FOXD4L4, CATSPERH, FOLR3, APOBEC3F, CDC42EP4, KDM5B, KCNC4, KANSL1, SRRM3, AKT2, SRD5A2, KCNIP3, NOP53, GNAO1, HBEGF,
PLEKHB1, IL1A, BARHL1, KMT5C, SEZ6L2, PPP1R15A, SLC39A8, S1PR2, TSC22D2, WDR26, SLC22A17, PTX3, EPC1, ANKRD13B, RAB29, AVIL, RNF151, NOCT, OGA, MYCN, PLSCR3, MYO1C, NEU3, PLEKHG5, CTF1,
BCL6, ZNF827, MYLIP, TRIM8, ZSWIM6, ZC3HAV1, HSPG2, ATP2A2, IRF2BP2, LILRB1, IL11, SLC6A2, BHLHE41, ARAP1, WAC, CXCL10, TRAF4, EMX1, GSTM3, TAMALIN, TIPARP, NACC1, VEGFA, COL7A1, IL34,
MICALL2, BBOF1, GPR162, IP6K3, BLOC1S3, ARMC9, FOXD4, SFXN4, DUSP16, ZNF655, ADAMTS10, UBTF, LTB4R, PNPLA2, CRYBB3, SZT2, ZC3H12A, RGS2, IFIT1B, TCF3, PPP4R3A, CYP11B1, COL27A1, PTAFR, SLC25A35,
MAN2A2, TNFRSF10A, PTCRA, SAA4, CCNL1, DUOXA2, RHBDD1, CCDC85B, SAA1, ACAP1, ADARB1, FOXP3, ZFP36, LDB3, FOXC2, TSC22D1, VAMP4, CGB8, KDM6B, GRIP2, FMNL3, TINCR, KDM4B, SOCS3, HMX1,
PWWP2B, SQSTM1, PXDC1, NFKBIA, SLC11A1, OGFR, THRAP3, TNFAIP3, TLCD3B, ABL2, IFIT1, CGB2, EGR3, MAPK8IP2, ZNF462, ELK4, NFIL3, LDB1, AJM1, OTUD1, NFAT5, VMP1, SYT7, RUNX1, PDE4C,
ANGPTL4, HIVEP2, FABP3, CGB5, MMP14, PDCD6, SPOCK2, PLEKHA5, LILRA1, DUSP1, EFCAB3, NFKB1, FUT7, GLI3, SAP30L, NFKBIZ, COQ8B, SPAG8, GOSR2, RPL13A, ZFP36L2, LILRA2, ANKRD2, AKIP1, ALDH1B1,
TMC5, VPS37A, JUND, LILRA3, GRIK5, DNAJB5, THUMPD3, HSPA1B, CMBL, SPRED3, ING1, SIK1, AHI1, EGR4, PDIA2, MC1R, SLC2A9, SBNO2, MED26, ELAVL3, ACAA2, ZBTB7A

Study: PMC7454314
